Organism: Mus musculus
Source: Enrichr library Allen Brain Atlas
Set type: genes expressed above or below the brain average in a brain structure
Resource: http://www.brain-map.org/

Up-regulated or higher (301):
Abcb10 Abcc6 Actl6a Adamts18 Adgrg7 Afm Agbl2 Agbl3 Prg3 Aldh3a1 Alkbh8 Angptl4 Ankrd1 Ankrd28 Ankrd34a Ap1m2 Aph1a Aph1b Aqp11 Aqp8 Arl13a Armc8 Asb15 Asb7 Atpaf2
Atxn1 Baiap2l2 Bank1 Bard1 Bet1 Brwd1 C16ORF95 C19ORF24 C19ORF53 C1d C3ORF18 Camk2d Casr Ccdc8 Ccl11 Ccl5 Ccnj Cct6b Cdh16 Cdhr1 Cdo1 Cetn3 Chaf1b Chd1l Clec1a
Clec7a Cngb3 Cox15 Cpne3 Cpxm1 Crisp2 Csn2 Cxcl2 Dedd Derl3 Dicer1 Dnajb9 Dntt Dpp4 Dpys Dsc2 Dusp2 Dyrk1a Efna4 Ehmt1 Emp1 Entpd8 Epor Evx1 Fam3c
Fastkd5 Fbln2 Fcrla Fezf1 Fgf23 Fgfbp1 Filip1 Fjx1 Fth1 Ftmt Ftsj3 Fuca2 Fzd10 Gabpa Gabrr1 Gabrr2 Galns Galnt4 Gas2l1 Gbx1 Gdf15 Gdpd3 Gfer Gjb4 Gkn1
Gng4 Gnpda2 Gpat2 Gpr35 Gpr65 Gprc5a Gstcd Gstm1 Gtf2h1 Guf1 Hadh Has2 Heatr1 Hes1 Hoxa10 Hsd11b1 Htr2a Hus1 Igdcc3 Igsf1 Il5 Il5ra Inhba Ipo13 Ism1
Itga2b Jmjd8 Kank3 Kbtbd12 Kcng2 Kctd19 Krt14 Krt15 Kti12 Lama4 Lgals12 Lgr6 Lipt1 Lonrf3 Lrrc63 LTO1 Ly9 Lypd3 Lypd4 Lyzl1 Map2k2 Map3k11 Marveld1 Mas1 Mb
Mbtps2 Mettl5 Mmp21 Mrm2 Ms4a3 Mtap Nab1 Naglu Ndst4 Nectin1 Negr1 Nfkb1 Nipsnap3a Npc1l1 Nphs2 Nr0b1 Nr0b2 Nsun6 Nudt16 Odf4 Or10a2 Or10w1 OR1I1 Or1q1 Or4k1
Ormdl1 Osgin1 Ostn Otx1 Papss1 Pck1 Pdcd5 Pde4b Pdgfc Pglyrp3 Phf13 Pik3c2a Pik3c2g Pkp4 Plekha2 Pola1 Pon3 Ppara Ppm1g Prc1 Prpf3 Prph2 Prr15l Psma8 Pstpip1
Ptpn1 Ptprg Qtgal Rab39b Rapgef6 Rarb Rasa2 Rasl10a Rbm19 Retn Rnf183 Rnps1 Rpp21 Rpp40 Rtl3 Sall1 Sap18 Sec61a2 Sec61b Serpina12 Setbp1 Sgo2a Sh3tc1 Sigirr Siglec1
Sim1 Siral2 Slc13a1 Slc13a2 Slc13a5 Slc22a14 Slc25a21 Slc30a10 Slc37a1 Slc5a11 Slc60a1 Slc67a2 Slc6a6 Slfnl1 Snapc2 Snta1 Socs3 Spryd4 STRA13 Stx17 Styxl2 Surf4 Syde2 Sytl4 Tatdn3
Tbc1d10c Tbc1d14 Tbc1d8b Tbx2 Tcf15 Tcf21 Tcf3 Tead4 Tex22 Tmem161b Tmem181a Tmem240 Tmem40 Tmprss11f Tnfaip2 Top3b Tor1a Tpp2 Tra2b Traf1 Trat1 Trhr Trmt6 Trps1 Tshr
Tslp Tubgcp4 Uba7 Ubl5 Ugt2a1 Usp21 Usp37 Vav1 Vps18 Vsig2 Wnt5b Wnt7b Xpc Ypel1 Ythdf2 Zfp661 Zfp786 Zfp90 Zfr Zhx1 Zic5 Zkscan5 ZNF189 ZNF595 ZNF729
Znhit2

Down-regulated or lower (300):
Abcc2, Abcg8, Acadl, Acox2, Acsm5, Actl7a, Adap2, Adgre5, Adipor2, Agrp, Agtr2, Aifm2, Akap12, Aldoc, Alkbh2, Als2cl, Amtn, Amy2b, Angptl1, Angptl6, Ankrd24, Ankrd55, Anxa10, Arhgef40, Arl6ip4,
Arsk, Artn, Atg2a, Atic, Atmin, Atp1b3, Atp2c1, Banf2, Batf, Baz2b, Bcl2l14, Btbd2, C12ORF66, C16ORF70, C17ORF67, C1qtnf12, C2cd3, C4ORF19, Cables1, Cbln1, Ccdc13, Ccdc82, Cd55, Cdh20, Cdh22,
Cdnf, Cenpw, Cep350, Cfap57, Cfh, Chchd7, Chrac1, Chrna1, Chst8, Clasp1, Clcn6, Cldn14, Cop1, Coq6, Cpa2, Cript, Crot, Cyp39a1, CYP4A22, Cytl1, Dab2, Dbf4, Dbp, Dcps, Ddx60,
Dennd1b, Dnaaf10, Dnajc12, Dolk, Dppa5a, Dscam, Dsn1, Dtl, Dtx3l, Eci1, Eci2, Elovl1, Elovl2, Emb, Epha1, Ephb2, Evx2, Exosc4, F2r, Fam149a, Fam78a, Fam89a, Fbxo30, Fcrl1, Fgfr3,
Fntb, Frmpd1, Fzd9, Ganc, Gcgr, Glb1, Golt1a, Gpkow, Gpr84, Grb10, Gtf2a1l, Guca2a, Hal, Herc6, Hipk4, Hoxd3, Hsd11b2, Hspa12b, Hus1b, Ifitm5, Ift70b, Il10ra, Il12b, Il20, Il6st,
Il7r, Il9r, Inpp5e, Itpr2, Itprid1, Kcng4, Kcnj12, Kctd18, KIAA1024L, Klrd1, Kremen2, Krt18, Laptm5, Lepr, Loxl2, Lrguk, Lsm5, Ltbp3, Ly75, Magee2, Map3k15, Map3k6, Mbd1, Mc1r, Met,
Mex3a, Mfap4, Mid1ip1, Mme, Mrgprf, Mrgprx2, Mrm1, Mrpl47, Mtus1, Mylk3, Naa50, Nck1, Nfic, Nhlrc1, Nqo2, Nrn1l, Nudt12, Nudt5, Numa1, Nxt2, Ofd1, Ogg1, Or52b4, Otx2, P2rx4,
Pals1, Pard3b, Pard6a, Pcdhb3, Pdcd2, Pdilt, Pepd, Pfkfb1, Pgm3, Pgp, Pirb, Pkib, Pklr, Plcb4, Plcd1, Plcd4, Plcxd2, Plekha8, Pmel, Pnpla7, Pofut1, Poglut1, Poli, Ppp2r1b, Pram1,
Prr5l, Prss36, Psd4, Ptchd3, Ptpmt1, R3hdml, Rab9b, Rarres1, Rbms3, Rcbtb1, Rdm1, Rgs10, Rgs17, Rimklb, Rnase6, Rpgrip1l, Rpl27, Rsph14, Rtel1, Samd11, Satl1, Saxo4, Saxo6, Scel, SERHL2,
Sftpd, Sfxn4, Sh2b2, Slc10a6, Slc11a1, Slc16a1, Slc17a6, Slc19a3, Slc1a6, Slc24a1, Slc2a2, Slc35a4, Nat2, Slc4a8, Slc7a10, Slc9a7, Slco4a1, Smc2, Sncg, Sord, Sp1, Spa17, Spata4, Spats2l, Spc24,
Spg7, Sstr5, St8sia6, Stag3, Stard10, Syce3, Taf1c, Taf4b, Taok2, TCTE3, Tex101, Tgif1, Timm17b, Tiparp, Tlr3, Tmc3, Tmed1, Tmem120a, Tmem134, Tmem177, Tns2, Trappc3, Trim17, Trim56, Trim72,
Triobp, Trpa1, Ttc16, Txndc8, Tyw1, Ubap1, Ucp3, UGT1A4, Ugt2a2, Unc119b, Unc5cl, Uncx, Urb2, Utp11, UTP14C, Vav2, Wdr59, Wdr64, Wdr89, Yipf7, Zcchc2, Zfp326, Zfp512, Zhx3, Znhit6

Gene list: navicular nucleus
